Organism: Macaca mulatta
Source: Gene Ontology annotations
Aspect: biological process
Evidence codes: IBA biological aspect of ancestor; IEA electronic annotation

Genes annotated directly (3):
- CAV3 (caveolin 3): involved in, IEA
- RANGRF (RAN guanine nucleotide release factor): involved in, IBA; IEA
- SLMAP (sarcolemma associated protein): involved in, IBA

GO term: regulation of membrane depolarization during cardiac muscle cell action potential
Any process that modulates the frequency, rate or extent of membrane depolarization during a cardiac muscle cell action potential.
Identifier: GO:1900825
Parent terms: is a regulation of membrane depolarization during action potential
Regulates: regulates membrane depolarization during cardiac muscle cell action potential
Child terms with annotated genes: negative regulation of membrane depolarization during cardiac muscle cell action potential (1); positive regulation of membrane depolarization during cardiac muscle cell action potential (1)
